# meiotic septin complex

Organism: Candida albicans SC5314
Source: Gene Ontology annotations
Aspect: cellular component
Evidence codes: IEA electronic annotation

A heterooligomeric septin complex that acts during meiotic cell division.

Genes annotated directly (1):
- CDC10 (septin): part of, IEA

Identifier: GO:0032152
Parent terms: is a septin complex
